hereditary spastic paraplegia 15
Rattus norvegicus, Alliance of Genome Resources disease annotations

A hereditary spastic paraplegia that has material basis in mutation in the ZFYVE26 gene on chromosome 14q24.1.

Identifier: DOID:0110768
Synonyms: autosomal recessive spastic paraplegia 15; autosomal recessive spastic paraplegia type 15; hereditary spastic paraparesis type 15; Kjellin syndrome; recessive spastic paraplegia with retinal degeneration; spastic paraplegia 15
Parent terms: is a autosomal recessive disease; is a hereditary spastic paraplegia; is a retinal degeneration
Evidence codes: IEA electronic annotation

Associated genes (1):
- Zfyve26 (zinc finger FYVE-type containing 26): implicated via orthology, IEA based on Sptz (Dme), ZFYVE26 (Hsa), Zfyve26 (Mmu), zfyve26 (Dre)
